Organism: Drosophila melanogaster
Source: Gene Ontology annotations
Aspect: cellular component
Evidence codes: IBA biological aspect of ancestor

Genes annotated directly (1):
- CG5447 (uncharacterized protein): part of, IBA

Further genes annotated to more specific terms (5):
CG34293 ORMDL Spt-I lace CG34194

GO term: palmitoyltransferase complex
A protein complex with palmitoyltransferase activity.
Identifier: GO:0002178
Parent terms: is a transferase complex
Child terms with annotated genes: serine palmitoyltransferase complex (5)
